Organism: Sus scrofa
Source: Gene Ontology annotations
Aspect: biological process
Evidence codes: IEA electronic annotation; ISS sequence or structural similarity

Genes annotated directly (1):
- INHBB (inhibin subunit beta B): involved in, IEA; ISS

GO term: positive regulation of follicle-stimulating hormone secretion
Any process that activates or increases the frequency, rate or extent of the regulated release of follicle-stimulating hormone.
Identifier: GO:0046881
Synonyms: positive regulation of follicle stimulating hormone secretion; up regulation of follicle-stimulating hormone secretion; up-regulation of follicle-stimulating hormone secretion; upregulation of follicle-stimulating hormone secretion
Parent terms: is a positive regulation of gonadotropin secretion; is a regulation of follicle-stimulating hormone secretion
Regulates: positively regulates follicle-stimulating hormone secretion
